Organism: Homo sapiens
Source: DSigDB
Evidence: PubChem bioassay activity

Targets (1):
- ALDH1A1 (aldehyde dehydrogenase 1 family member A1): Potency 28.1838 uM

Compound: phthalic acid
